Organism: Homo sapiens
Source: Harmonizome dataset InterPro Predicted Protein Domain Annotations
Set type: protein domain
Association: protein-protein domain associations by sequence similarity to domain signatures
Measurement: association by computational motif search

Genes (12):
MAPK1, MAPK10, MAPK11, MAPK12, MAPK13, MAPK14, MAPK15, MAPK3, MAPK7, MAPK8, MAPK9, NLK

Gene set: Mitogen-activated protein (MAP) kinase, conserved site
Link: https://www.ebi.ac.uk/interpro/entry/IPR003527
